Pathway: Benazepril Action Pathway
Species: Rattus norvegicus
Database: SMPDB, Enrichment Map gene sets
Identifier: SMP0000145
Note: members projected from human orthologs

Genes (3):
- Ace (angiotensin I converting enzyme)
- Ren (renin)
- Agt (angiotensinogen)
